cysteine-type deubiquitinase activity
Rattus norvegicus, Gene Ontology annotations

An thiol-dependent isopeptidase activity that cleaves ubiquitin from a target protein to which it is conjugated.

Identifier: GO:0004843
Synonyms: thiol-dependent deubiquitinase; thiol-dependent ubiquitin-specific protease activity; thiol-dependent ubiquitinyl hydrolase activity
Parent terms: is a cysteine-type peptidase activity; is a deubiquitinase activity
Child terms with annotated genes: Met1-linked polyubiquitin deubiquitinase activity (1)
Aspect: molecular function
Evidence codes: EXP inferred from experiment; IBA biological aspect of ancestor; IDA direct assay; IEA electronic annotation; IMP mutant phenotype; ISO sequence orthology; ISS sequence or structural similarity

Genes annotated directly (13):
- Atxn3 (ataxin 3): enables, EXP PMID:17696782; IEA; ISS; IBA; 1 more
- Desi2 (desumoylating isopeptidase 2): enables, IEA; ISS; ISO
- Tank (TRAF family member-associated NFKB activator): contributes to, ISO
- Usp15 (ubiquitin specific peptidase 15): enables, IDA PMID:10880343; IEA; IBA; ISO
- Usp2 (ubiquitin specific peptidase 2): enables, IMP PMID:10938131; IEA; IBA; ISO
- Usp22 (ubiquitin specific peptidase 22): contributes to, ISO | enables, IEA; IBA; ISO
- Usp46 (ubiquitin specific peptidase 46): enables, EXP PMID:22043315; IEA; IBA; ISO
- Usp48 (ubiquitin specific peptidase 48): enables, EXP PMID:14535949; IEA; IBA; ISO
- Usp54 (ubiquitin specific peptidase 54): enables, IEA; ISS; ISO
- Usp7 (ubiquitin specific peptidase 7): enables, EXP PMID:16111684; IDA PMID:16328052; IEA; ISS; 2 more
- Vcpip1 (valosin containing protein interacting protein 1): enables, IDA PMID:15037600; IEA; IBA; ISO
- Zc3h12a (zinc finger CCCH type containing 12A): contributes to, ISS; IEA; ISO
- Zup1 (zinc finger containing ubiquitin peptidase 1): enables, IEA; ISS; ISO

Genes annotated directly: enables, IEA (5):
Usp17l, Mindy4b, Mindy4, Brcc3, Brcc3dc

Genes annotated directly: enables, IEA; ISS; IBA; ISO (16):
Bap1, Cyld, Otub1, Otud5, Uchl1, Uchl3, Usp1, Usp10, Usp11, Usp12, Usp16, Usp19, Usp21, Usp28, Usp4, Yod1

Genes annotated directly: enables, IEA; IBA; ISO (33):
- Josd2 (Josephin domain containing 2)
- Otud1 (OTU deubiquitinase 1)
- Otud3 (OTU deubiquitinase 3)
- Otud6a (OTU deubiquitinase 6A)
- Otud7a (OTU deubiquitinase 7A)
- Usp12l1 (ubiquitin specific peptidase 12 like 1)
- Usp13 (ubiquitin specific peptidase 13)
- Usp17l8 (ubiquitin specific peptidase 17 like family member 8)
- Usp17la (ubiquitin specific peptidase 17-like A)
- Usp17la2 (ubiquitin specific peptidase 17-like a2)
- Usp17lh (ubiquitin specific peptidase 17 like H)
- Usp20 (ubiquitin specific peptidase 20)
- Usp25 (ubiquitin specific peptidase 25)
- Usp26 (ubiquitin specific peptidase 26)
- Usp27x (ubiquitin specific peptidase 27, X-linked)
- Usp29 (ubiquitin specific peptidase 29)
- Usp30 (ubiquitin specific peptidase 30)
- Usp31 (ubiquitin specific peptidase 31)
- Usp33 (ubiquitin specific peptidase 33)
- Usp34 (ubiquitin specific peptidase 34)
- Usp35 (ubiquitin specific peptidase 35)
- Usp36 (ubiquitin specific peptidase 36)
- Usp38 (ubiquitin specific peptidase 38)
- Usp40 (ubiquitin specific peptidase 40)
- Usp42 (ubiquitin specific peptidase 42)
- Usp45 (ubiquitin specific peptidase 45)
- Usp49 (ubiquitin specific peptidase 49)
- Usp5 (ubiquitin specific peptidase 5)
- Usp50 (ubiquitin specific peptidase 50)
- Usp51 (ubiquitin specific peptidase 51)
- Usp8 (ubiquitin specific peptidase 8)
- Usp9x (ubiquitin specific peptidase 9, X-linked)
- Zranb1 (zinc finger RANBP2-type containing 1)

Genes annotated directly: enables, IEA; IBA (5):
ENSRNOG00000070918, Josd1, Otub1l1, Usp24, Usp43

Genes annotated directly: enables, IEA; ISO (19):
Usp32, Otub2, Otud6b, Usp18, Otulin, Usp47, Mindy2, Mindy3, Usp9y, Usp44, Otud4, Otud7b, Tnfaip3, Uchl5, Eif3f, Usp3, Usp37, Usp14, Mindy1

Genes annotated directly: enables, ISO (4):
- Psmd14 (proteasome 26S subunit, non-ATPase 14)
- Senp3 (SUMO specific peptidase 3)
- Usp39 (ubiquitin specific peptidase 39)
- Usp53 (ubiquitin specific peptidase 53)

Shown not to apply (3):
- Alg13 (ALG13, UDP-N-acetylglucosaminyltransferase subunit): enables, ISO
- Usp39 : enables, ISO
- Usp53 : enables, ISO
